Organism: Mus musculus
Source: miEAA, miRWalk GO mature

microRNAs (8):
- mmu-miR-190a-5p
- mmu-miR-34b-5p
- mmu-miR-15a-5p
- mmu-miR-758-3p
- mmu-miR-9-5p
- mmu-miR-124-3p
- mmu-miR-26a-5p
- mmu-miR-181a-5p

microRNA set: GO0008420 ctd phosphatase activity
